Organism: Homo sapiens
Source: Harmonizome dataset HMDB Metabolites of Enzymes
Set type: metabolite
Association: protein-metabolite associations by manual literature curation
Measurement: association by literature curation

Genes (42):
ATP8B1, PEMT, ATP8B4, ATP10D, PLA2G2D, PLD3, ATP11A, PLA2G2F, ATP8A2, CEPT1, ATP11C, ATP10B, PLA2G2E, PLSCR2, ATP8A1, ATP9A, PLA2G10, ATP8B3, PISD, PLD1, ABHD4, PLD2, ATP10A, ATP8B2, PLA2G12B,
PLA2G1B, PEBP1, PLSCR4, PLSCR3, PLA2G4A, PLD4, PLTP, SELENOI, PLA2G3, PLSCR5, ATP11B, NAPEPLD, PLA2G5, PLA2G4B, PLA2G6, PLSCR1, PEBP4

Gene set: PE(18:1(11Z)/18:1(11Z))
Link: http://www.hmdb.ca/metabolites/HMDB09025
